GO term: cell wall-bounded periplasmic space
Species: Candida albicans SC5314
Database: Gene Ontology annotations
Description: The region between the plasma membrane and the cell wall in organisms lacking an outer cell membrane such as yeast and Gram positive bacteria. The region is thinner than the equivalent in Gram negative bacteria.
Identifier: GO:0030287
Synonyms: cell wall bounded periplasmic space; cell wall-enclosed periplasmic space
Parent terms: is a periplasmic space
Aspect: cellular component
Evidence codes: IDA direct assay; IEA electronic annotation

Genes annotated directly (4):
- HEX1 (Hex1p): located in, IDA PMID:9385137
- PHO100 (Pho100p): located in, IDA PMID:15870471
- PHO112 (Pho112p): located in, IDA PMID:15870471; IEA
- PHO113 (acid phosphatase): located in, IDA PMID:15870471
